Gene list: salivary gland tumor cell line
Species: Homo sapiens
Database: Harmonizome dataset TISSUES Text-mining Tissue Protein Expression Evidence Scores
Set type: tissue
Association: protein-tissue associations from automated text-mining of biomedical literature
Measurement: association by text-mining

Genes (10):
- ACCS (1-aminocyclopropane-1-carboxylate synthase homolog (inactive))
- KRT18 (keratin 18)
- PLAG1 (PLAG1 zinc finger)
- WIF1 (Wnt inhibitory factor 1)
- WNT1 (Wnt family member 1)
- APAF1 (apoptotic peptidase activating factor 1)
- CAT (catalase)
- MMD (monocyte to macrophage differentiation associated)
- PTGS2 (prostaglandin-endoperoxide synthase 2)
- FGF2 (fibroblast growth factor 2)
